alpha-linolenic acid metabolic process
Homo sapiens, Gene Ontology annotations

The chemical reactions and pathways involving alpha-linolenic acid, an unsaturated omega-6 fatty acid that has the molecular formula C18H32O2.

Identifier: GO:0036109
Synonyms: ALA metabolism; alpha-linolenic acid metabolism
Parent terms: is a long-chain fatty acid metabolic process; is a unsaturated fatty acid metabolic process; is a olefinic compound metabolic process
Aspect: biological process
Evidence codes: TAS traceable author statement

Genes annotated directly: involved in, TAS (10):
ABCD1, ACAA1, ACOT8, ELOVL1, ELOVL2, ELOVL3, ELOVL5, FADS1, FADS2, SCP2
